Organism: Homo sapiens
Source: DisGeNET, all sources
Class: Neoplastic Process

Score 0.3 or more (59):
- PTEN (phosphatase and tensin homolog)
- ESR1 (estrogen receptor 1)
- FGFR2 (fibroblast growth factor receptor 2)
- PGR (progesterone receptor)
- VEGFA (vascular endothelial growth factor A)
- CCND1 (cyclin D1)
- ESR2 (estrogen receptor 2)
- CDH1 (cadherin 1)
- MSH6 (mutS homolog 6)
- CYP11A1 (cytochrome P450 family 11 subfamily A member 1)
- AKR1C1 (aldo-keto reductase family 1 member C1)
- EP300 (EP300 lysine acetyltransferase)
- HOXA10 (homeobox A10)
- MYC (MYC proto-oncogene, bHLH transcription factor)
- SRD5A2 (steroid 5 alpha-reductase 2)
- STAR (steroidogenic acute regulatory protein)
- AKR1C3 (aldo-keto reductase family 1 member C3)
- TNFSF10 (TNF superfamily member 10)
- AKR1B1 (aldo-keto reductase family 1 member B)
- BIRC5 (baculoviral IAP repeat containing 5)
- CDKN1C (cyclin dependent kinase inhibitor 1C)
- CHD4 (chromodomain helicase DNA binding protein 4)
- DCN (decorin)
- EZH2 (enhancer of zeste 2 polycomb repressive complex 2 subunit)
- HOXA11 (homeobox A11)
- HSD17B2 (hydroxysteroid 17-beta dehydrogenase 2)
- IGF1R (insulin like growth factor 1 receptor)
- CXCL8 (C-X-C motif chemokine ligand 8)
- LASP1 (LIM and SH3 protein 1)
- MAP3K4 (mitogen-activated protein kinase kinase kinase 4)
- MSH3 (mutS homolog 3)
- MTHFR (methylenetetrahydrofolate reductase)
- NFE2L2 (NFE2 like bZIP transcription factor 2)
- PAWR (pro-apoptotic WT1 regulator)
- POLD1 (DNA polymerase delta 1, catalytic subunit)
- CCL2 (C-C motif chemokine ligand 2)
- SEMA3F (semaphorin 3F)
- SIX1 (SIX homeobox 1)
- SULT2B1 (sulfotransferase family 2B member 1)
- ZEB1 (zinc finger E-box binding homeobox 1)
- TP53 (tumor protein p53)
- SEMA3B (semaphorin 3B)
- NRIP1 (nuclear receptor interacting protein 1)
- ARID1A (AT-rich interaction domain 1A)
- SPOP (speckle type BTB/POZ protein)
- SOCS3 (suppressor of cytokine signaling 3)
- ABCC9 (ATP binding cassette subfamily C member 9)
- SRSF10 (serine and arginine rich splicing factor 10)
- SUZ12 (SUZ12 polycomb repressive complex 2 subunit)
- MLH3 (mutL homolog 3)
- RNF43 (ring finger protein 43)
- FBXW7 (F-box and WD repeat domain containing 7)
- PLXNA3 (plexin A3)
- CHFR (checkpoint with forkhead and ring finger domains)
- AKR1B10 (aldo-keto reductase family 1 member B10)
- TSPYL2 (TSPY like 2)
- JAZF1 (JAZF zinc finger 1)
- RNF144B (ring finger protein 144B)
- MIR200C (microRNA 200c)

Score 0.1 to 0.3 (19):
- CDKN2A (cyclin dependent kinase inhibitor 2A)
- MET (MET proto-oncogene, receptor tyrosine kinase)
- STK11 (serine/threonine kinase 11)
- CDKN2B (cyclin dependent kinase inhibitor 2B)
- ERRFI1 (ERBB receptor feedback inhibitor 1)
- CTNNB1 (catenin beta 1)
- HNF1B (HNF1 homeobox B)
- CYP19A1 (cytochrome P450 family 19 subfamily A member 1)
- LSAMP (limbic system associated membrane protein)
- ATXN2 (ataxin 2)
- RNGTT (RNA guanylyltransferase and 5'-phosphatase)
- SH2B3 (SH2B adaptor protein 3)
- CLEC3A (C-type lectin domain family 3 member A)
- SCAF8 (SR-related CTD associated factor 8)
- TDP2 (tyrosyl-DNA phosphodiesterase 2)
- TMTC1 (transmembrane O-mannosyltransferase targeting cadherins 1)
- RETREG3 (reticulophagy regulator family member 3)
- FAM182A (family with sequence similarity 182 member A)
- ECT2L (epithelial cell transforming 2 like)

Score below 0.1, mostly text-mined (183):
PTGS2, MLH1, MSH2, PIK3CA, AR, CYP17A1, KRAS, MMP2, AKT1, BCL2, COMT, CYP1B1, ERBB2, CCN1, MMP9, CFLAR, FAS, STS, EMP2, FOXO1, HIF1A, IL1A, IL6, CD82, LEPR,
MDM2, MGMT, SERPINB2, PPIA, SULT1E1, SULT1A1, TNF, WT1, EBAG9, MMP26, ADM, ADRB3, NR0B1, ALDH1A1, APC, BIRC2, ATM, CEACAM1, BMI1, BRCA1, BRAF, BRCA2, DDR1, CAV1, RUNX3,
CCND3, CD44, CDC25B, CDH13, CDK6, CDKN1A, CDX2, CLU, MAP3K8, CPE, CLDN4, CLDN3, CRP, CSNK2B, VCAN, CXADR, CYP1A1, CYP3A4, DNMT1, TYMP, EGFR, ENG, EPO, EPOR, ERCC1,
ETS1, ETV5, F2RL1, FABP5, FHIT, FOS, MTOR, NR5A2, NR5A1, GH1, GJB2, GSTP1, HAS1, HDAC1, HMMR, NR4A1, FOXA1, SLC29A2, HRAS, HSD3B2, HSD17B1, HSPE1, IGF1, IGFBP1, IL1B,
IL1RN, INHBA, CXCL10, ITGB1, JUN, JUP, KCNN4, L1CAM, LLGL1, SMAD7, MDK, SCGB2A1, MME, MMP7, MMP13, MMP14, MSI1, MT-CO1, MUTYH, NEDD4, NFKB1, OVGP1, PCNA, SERPINF1, ABCB1,
SERPINB5, PIK3R1, PLAU, PPARG, PRKCA, HTRA1, RARB, S100A4, S100A8, SDC1, SHBG, SKP2, SIGLEC1, SPP1, SREBF1, TCF7L2, TERT, TFF3, NKX2-1, TLR3, TLR4, HSP90B1, TSC2, TTF1, SCGB1A1,
WNT7A, TRIM25, CXCR4, NCOA3, RDH16, PROM1, NR1I2, AURKB, ADIPOQ, NAPSA, LRIG2, NDRG1, FST, HOXB13, IGF2BP3, HPSE, FSTL1, RASSF1, CHEK2, SIRT1, PELP1, UGT1A1, SLC12A9, CTNNBIP1, ACKR3,
ELAPOR1, C19orf33, PROK1, SLC22A16, HTRA3, ARMC3, CASC2, PERCC1

Disease: Endometrial Neoplasms
UMLS: C0014170
